Relations of Homo sapiens SPMIP10 in curated interaction databases, through Pathway Commons

SPMIP10 interacts with BRD4 (BioGRID) [PMID 31753913]; FNDC3B (IntAct/BioGRID) [PMID 32296183]; LSM5 (IntAct/BioGRID) [PMID 32296183]; MAPRE3 (IntAct/BioGRID) [PMID 32296183]; NRF1 (IntAct/BioGRID) [PMID 32296183]; POLR1C (IntAct/BioGRID) [PMID 32296183]; SAT1 (IntAct/BioGRID) [PMID 32296183]; ZNF76 (IntAct/BioGRID) [PMID 32296183].